Organism: Homo sapiens
Source: Harmonizome dataset PFOCR Pathway Figure Associations 2024
Set type: pathway
Association: protein-pathway associations extracted from figures in published literature
Measurement: association by literature curation

Genes (17):
- PGLYRP1 (peptidoglycan recognition protein 1)
- FFAR2 (free fatty acid receptor 2)
- CIDEA (cell death inducing DFFA like effector a)
- HDAC4 (histone deacetylase 4)
- GPR65 (G protein-coupled receptor 65)
- DIO1 (iodothyronine deiodinase 1)
- PGLYRP2 (peptidoglycan recognition protein 2)
- TRPV1 (transient receptor potential cation channel subfamily V member 1)
- ADRB3 (adrenoceptor beta 3)
- FFAR3 (free fatty acid receptor 3)
- TLR4 (toll like receptor 4)
- NOD2 (nucleotide binding oligomerization domain containing 2)
- DIO2 (iodothyronine deiodinase 2)
- PRDM16 (PR/SET domain 16)
- TH (tyrosine hydroxylase)
- TRPV3 (transient receptor potential cation channel subfamily V member 3)
- PCNA (proliferating cell nuclear antigen)

Gene list: PMC10239510__F7
Paradigm summarizing the thermogenic and anti-inflammatory properties of YJT via the gut microbiota and related multiple signaling pathways (Pathway Figure Optical Character Recognition, )
Study: PMC10239510
Link: https://pfocr.wikipathways.org/figures/PMC10239510__F7.html
